negative regulation of store-operated calcium channel activity
Rattus norvegicus, Gene Ontology annotations

Any process that stops, prevents or reduces the frequency, rate or extent of store-operated calcium channel activity.

Identifier: GO:1901340
Synonyms: down regulation of store-operated calcium channel activity; down-regulation of store-operated calcium channel activity; downregulation of store-operated calcium channel activity
Parent terms: is a negative regulation of calcium ion transmembrane transporter activity; is a regulation of store-operated calcium channel activity
Aspect: biological process
Evidence codes: ISS sequence or structural similarity

Genes annotated directly (1):
- Ubqln1 (ubiquilin 1): involved in, ISS
